GO term: transcription elongation factor complex
Species: Rattus norvegicus
Database: Gene Ontology annotations
Description: Any protein complex that interacts with RNA polymerase II to increase (positive transcription elongation factor) or reduce (negative transcription elongation factor) the rate of transcription elongation.
Identifier: GO:0008023
Parent terms: is a nuclear protein-containing complex; part of nucleoplasm
Child terms with annotated genes: cyclin/CDK positive transcription elongation factor complex (8); Cdc73/Paf1 complex (7); NELF complex (4); DSIF complex (3); super elongation complex (3); FACT complex (4); elongin complex (11)
Aspect: cellular component
Evidence codes: IBA biological aspect of ancestor; IDA direct assay; IEA electronic annotation; ISO sequence orthology; ISS sequence or structural similarity

Genes annotated directly (12):
- Cdk9 (cyclin-dependent kinase 9): part of, ISS; ISO
- Eaf1 (ELL associated factor 1): part of, IBA; IEA; ISO
- Eaf2 (ELL associated factor 2): part of, ISS; IBA; ISO
- Ell2l1 (elongation factor for RNA polymerase II 2 like 1): part of, IEA; IBA
- Ell3 (elongation factor for RNA polymerase II 3): part of, IEA; ISS; IBA; ISO
- Eloa (elongin A): part of, IDA PMID:8896449
- Elof1 (elongation factor 1): part of, IBA
- Elp4 (elongator acetyltransferase complex subunit 4): part of, ISO
- Mllt1 (MLLT1, super elongation complex subunit): part of, IBA; IEA; ISO
- Mllt3 (MLLT3, super elongation complex subunit): part of, IBA; IEA; ISO
- Supt16h (SPT16 homolog, facilitates chromatin remodeling subunit): part of, IEA
- Whr1 (winged helix repair factor 1): part of, ISO

Genes annotated directly: part of, IEA; ISO (10):
Zc3h8 Ell2 Aff1 Ice2 Ell Elp2 Ice1 Aff4 Nufip1 Ercc6

Further genes annotated to more specific terms (34):
Nelfb, Snw1, Ctr9, Leo1, Rb1, Skic8, Elob, Nelfcd, Nelfa, Rtf1, Pex2, Supt5h, ENSRNOG00000068353, Eloc, Cdc73, ENSRNOG00000066836, Paf1, Cdk12, Elobl3, Brd4, Cdk13, Epop, Ssrp1, Mms22l, Elobl7,
Supt4h1, Ccnt2, Nelfe, Ccnt1, Tonsl, LOC134480734, Elobl9, LOC120099279, LOC134479390
